BPIFA2 (Homo sapiens): relations recorded in curated interaction databases

BPIFA2 interacts with ACAD9 (IntAct/BioGRID) [PMID 28514442, 33961781]; AGTRAP (IntAct/BioGRID) [PMID 25416956, 32296183]; CCDC174 (BioGRID) [PMID 33961781]; CMTM6 (IntAct/BioGRID) [PMID 32296183]; COG2 (BioGRID) [PMID 33961781]; CRH (BioGRID) [PMID 33961781]; FRMD1 (IntAct/BioGRID) [PMID 28514442, 33961781]; HBQ1 (BioGRID) [PMID 33961781]; HINT2 (BioGRID) [PMID 33961781]; HTN3 (BioGRID) [PMID 26544073]; JAK2 (BioGRID) [PMID 33961781]; KIR2DS2 (IntAct/BioGRID) [PMID 26186194, 28514442, 33961781]; NKAP (BioGRID) [PMID 33961781]; PLEKHG6 (IntAct/BioGRID) [PMID 28514442, 33961781]; PRKCE (BioGRID) [PMID 33961781]; RHOBTB1 (IntAct/BioGRID) [PMID 28514442, 33961781]; SNRPF (IntAct/BioGRID) [PMID 28514442, 33961781]; SRRT (BioGRID) [PMID 33961781]; STK11 (BioGRID) [PMID 33961781]; TIMM10 (BioGRID) [PMID 33961781]; UQCRQ (IntAct/BioGRID) [PMID 28514442, 33961781]; ZNF321P (BioGRID) [PMID 33961781]; ZNF491 (IntAct/BioGRID) [PMID 28514442, 33961781].